Organism: Homo sapiens
Source: miEAA, miRTarBase mature

microRNAs (12):
- hsa-miR-1304-3p
- hsa-miR-181a-2-3p
- hsa-miR-24-3p
- hsa-miR-3116
- hsa-miR-4284
- hsa-miR-4772-3p
- hsa-miR-6509-3p
- hsa-miR-661
- hsa-miR-6742-3p
- hsa-miR-6890-3p
- hsa-miR-8057
- hsa-miR-877-3p

microRNA set: TNFRSF13B
